Organism: Homo sapiens
Source: miEAA, GO Annotations indirect mature

microRNAs (15):
hsa-let-7a-5p hsa-miR-1229-3p hsa-miR-124-3p hsa-miR-1245b-5p hsa-miR-125b-5p hsa-miR-1295b-3p hsa-miR-1303 hsa-miR-155-5p hsa-miR-2861 hsa-miR-3142 hsa-miR-4719 hsa-miR-4731-3p hsa-miR-4801 hsa-miR-580-5p hsa-miR-6830-5p

microRNA set: exo-alpha-sialidase activity (GO:0004308)
